Compounds and their targets, DrugCentral
Organism: Plasmodium falciparum

atovaquone: Cytochrome b (MT-CYB; inhibitor; mechanism of action; enzyme)
atovaquone: Dihydroorotate dehydrogenase (dhod; pKi 4.57; enzyme)
belinostat: Histone deacetylase (HDAC1; pIC50 6.67; enzyme)
chloroquine: Cysteine proteinase falcipain 2a (Q9N6S8; pIC50 7.7; enzyme)
chloroquine: Histidine-rich protein PFHRP-II (P05227; pIC50 6.4; cytosolic other)
chlorphenamine: Chloroquine resistance transporter (CRT; pIC50 4.27; transporter)
cycloguanil: Bifunctional dihydrofolate reductase-thymidylate synthase (P13922; inhibitor; mechanism of action; pKi 8.96; enzyme)
dasatinib: Calcium-dependent protein kinase 1 (CPK1; pKd 6.19; kinase)
fedratinib: Calcium-dependent protein kinase 1 (CPK1; pKd 5.92; kinase)
forodesine: Purine nucleoside phosphorylase (PNP; pKi 9.07; enzyme)
gossypol: Lactate dehydrogenase (LDH; pIC50 5.58; enzyme)
gossypol: Malate dehydrogenase (Q6VVP7; pIC50 5.69; enzyme)
mefloquine: Protein kinase Pfmrk (Pfmrk; pIC50 4.92; unclassified)
methotrexate: Bifunctional dihydrofolate reductase-thymidylate synthase (P13922; pIC50 7.08; enzyme)
midostaurin: Calcium-dependent protein kinase 1 (CPK1; pKd 6.02; kinase)
nilotinib: Calcium-dependent protein kinase 1 (CPK1; pKd 6.1; kinase)
nintedanib: Calcium-dependent protein kinase 1 (CPK1; pKd 5.92; kinase)
panobinostat: Histone deacetylase (HDAC1; pIC50 8.74; enzyme)
pazopanib: Calcium-dependent protein kinase 1 (CPK1; pKd 6.43; kinase)
primaquine: Chloroquine resistance transporter (CRT; pIC50 4.17; transporter)
proguanil: Bifunctional dihydrofolate reductase-thymidylate synthase (P13922; inhibitor; mechanism of action; enzyme)
promethazine: Chloroquine resistance transporter (CRT; pIC50 4.07; transporter)
pyrimethamine: Bifunctional dihydrofolate reductase-thymidylate synthase (P13922; inhibitor; mechanism of action; pKi 9.72; enzyme)
pyrimethamine: Bifunctional dihydrofolate reductase-thymidylate synthase (Q8I1R6; pKi 9.07; enzyme)
quercetin: 3-oxoacyl-acyl-carrier protein reductase (fabG; pIC50 5.27; enzyme)
quercetin: Beta-hydroxyacyl-ACP dehydratase; Fatty acid synthesis protein (fabZ; pIC50 5.82; enzyme)
quercetin: Enoyl-acyl-carrier protein reductase (fabI; pKi 7.66; enzyme)
saquinavir: Chloroquine resistance transporter (CRT; pIC50 4.89; transporter)
sorafenib: Calcium-dependent protein kinase 1 (CPK1; pKd 6.66; kinase)
sorafenib: Purine nucleoside phosphorylase (PNP; pIC50 7.9; enzyme)
sulfacytine: 7,8-dihydro-6-hydroxymethylpterin pyrophosphokinase-dihydropteroate synthase; Dihydropteroate synthetase (PPPK-DHPS; inhibitor; mechanism of action; kinase)
sulfadoxine: 7,8-dihydro-6-hydroxymethylpterin pyrophosphokinase-dihydropteroate synthase; Dihydropteroate synthetase (PPPK-DHPS; inhibitor; mechanism of action; kinase)
sunitinib: Calcium-dependent protein kinase 1 (CPK1; pKd 5.89; kinase)
teriflunomide: Dihydroorotate dehydrogenase (dhod; pKi 4.66; enzyme)
triclosan: Enoyl-ACP reductase (FabI; pIC50 6.7; enzyme)
triclosan: Enoyl-acyl-carrier protein reductase (fabI; pKi 10.28; enzyme)
trimethoprim: Bifunctional dihydrofolate reductase-thymidylate synthase (P13922; pKi 7.99; enzyme)
verapamil: Chloroquine resistance transporter (CRT; pIC50 4.52; transporter)
vorinostat: Histone deacetylase (HDAC1; pIC50 7.23; enzyme)
vorinostat: Histone deacetylase (PfHDAC1; pIC50 7; enzyme)
